Nfkbia (nuclear factor of kappa light polypeptide gene enhancer in B cells inhibitor, alpha)
Mus musculus, ChIP-Atlas target genes

Method: ChIP-seq peaks within 1 kb of the transcription start site, averaged over public experiments; at most 1,000 genes are listed

Genes ranked by mean peak score (75):
- Rps29 (ribosomal protein S29)
- Asmt (acetylserotonin O-methyltransferase)
- Ilf2 (interleukin enhancer binding factor 2)
- Oasl1 (2'-5' oligoadenylate synthetase-like 1)
- Naaa (N-acylethanolamine acid amidase)
- Npm2 (nucleophosmin/nucleoplasmin 2)
- H4c8 (H4 clustered histone 8)
- Mtmr7 (myotubularin related protein 7)
- Fbxo31 (F-box protein 31)
- Rnase4 (ribonuclease, RNase A family 4)
- Ang (angiogenin, ribonuclease, RNase A family, 5)
- Snx1 (sorting nexin 1)
- Ciao2a (cytosolic iron-sulfur assembly component 2A)
- Vmn2r4 (vomeronasal 2, receptor 4)
- Polr3e (polymerase (RNA) III (DNA directed) polypeptide E)
- Agbl5 (ATP/GTP binding protein-like 5)
- Ctnna3 (catenin alpha 3)
- Acp6 (acid phosphatase 6, lysophosphatidic)
- Cd14 (CD14 antigen)
- Mynn (myoneurin)
- Sacm1l (SAC1 suppressor of actin mutations 1-like (yeast))
- Sspn (sarcospan)
- Knl1 (kinetochore scaffold 1)
- Rps19bp1 (ribosomal protein S19 binding protein 1)
- Ppp6r3 (protein phosphatase 6, regulatory subunit 3)
- Gsta1 (glutathione S-transferase, alpha 1 (Ya))
- Gsta13 (glutathione S-transferase alpha 13)
- Fmc1 (formation of mitochondrial complex V assembly factor 1)
- Trim29 (tripartite motif-containing 29)
- Asic3 (acid-sensing ion channel 3)
- Nt5c3b (5'-nucleotidase, cytosolic IIIB)
- Klhl10 (kelch-like 10)
- H4c1 (H4 clustered histone 1)
- Nfkbia (nuclear factor of kappa light polypeptide gene enhancer in B cells inhibitor, alpha)
- Tas2r134 (taste receptor, type 2, member 134)
- Pdcd11 (programmed cell death 11)
- H4f16
- Pdzph1 (PDZ and pleckstrin homology domains 1)
- Sbk2 (SH3-binding domain kinase family, member 2)
- Crxos (cone-rod homeobox, opposite strand)
- Troap (trophinin associated protein)
- Rdm1 (RAD52 motif 1)
- Mast2 (microtubule associated serine/threonine kinase 2)
- Fanci (Fanconi anemia, complementation group I)
- Wbp4 (WW domain binding protein 4)
- Pin1rt1 (peptidyl-prolyl cis/trans isomerase, NIMA-interacting 1, retrogene 1)
- Elf1 (E74 like ETS transcription factor 1)
- Dnajc12 (DnaJ heat shock protein family (Hsp40) member C12)
- Map3k7 (mitogen-activated protein kinase kinase kinase 7)
- Gtf3c6 (general transcription factor IIIC, polypeptide 6, alpha)
- Trib3 (tribbles pseudokinase 3)
- Rab11a (RAB11A, member RAS oncogene family)
- Myl4 (myosin, light polypeptide 4)
- Cdc27 (cell division cycle 27)
- Gm19345 (predicted gene, 19345)
- BC107364 (cDNA sequence BC107364)
- H3c4 (H3 clustered histone 4)
- Ccm2l (cerebral cavernous malformation 2-like)
- Ndufs7 (NADH:ubiquinone oxidoreductase core subunit S7)
- Lta4h (leukotriene A4 hydrolase)
- Proca1 (protein interacting with cyclin A1)
- Tex14 (testis expressed gene 14 intercellular bridge forming factor)
- H3c13 (H3 clustered histone 13)
- H2bc18 (H2B clustered histone 18)
- Tpcn2 (two pore segment channel 2)
- Snapc4 (small nuclear RNA activating complex, polypeptide 4)
- Cycs (cytochrome c, somatic)
- H3c15 (H3 clustered histone 15)
- H3c14 (H3 clustered histone 14)
- Tctn2 (tectonic family member 2)
- Smg1 (SMG1 nonsense mediated mRNA decay associated PI3K related kinase)
- Saa4 (serum amyloid A 4)
- Ltk (leukocyte tyrosine kinase)
- Hmgcl (3-hydroxy-3-methylglutaryl-Coenzyme A lyase)
- Or4a74 (olfactory receptor family 4 subfamily A member 74)
